Gene list: salivary gland inflammation
Species: Mus musculus (genes given as human orthologs)
Database: Harmonizome dataset MPO Gene-Phenotype Associations
Link: http://www.informatics.jax.org/searches/Phat.cgi?id=MP:0001870
Set type: phenotype
Association: gene-phenotype associations from phenotyping studies of knockout mice
Measurement: association by various assays depending on phenotype

Genes (23):
- AIRE (autoimmune regulator)
- CCR7 (C-C motif chemokine receptor 7)
- CTLA4 (cytotoxic T-lymphocyte associated protein 4)
- CTSB (cathepsin B)
- CTSS (cathepsin S)
- CTSV (cathepsin V)
- E2F1 (E2F transcription factor 1)
- FAS (Fas cell surface death receptor)
- FCGR2B (Fc gamma receptor IIb)
- FOXO3 (forkhead box O3)
- ID3 (inhibitor of DNA binding 3)
- IL12RB2 (interleukin 12 receptor subunit beta 2)
- IL4 (interleukin 4)
- MARK2 (microtubule affinity regulating kinase 2)
- MTUS1 (microtubule associated scaffold protein 1)
- POLB (DNA polymerase beta)
- PRKDC (protein kinase, DNA-activated, catalytic subunit)
- PTPN6 (protein tyrosine phosphatase non-receptor type 6)
- RELB (RELB proto-oncogene, NF-kB subunit)
- SOCS1 (suppressor of cytokine signaling 1)
- TGFB1 (transforming growth factor beta 1)
- TRAF3IP2 (TRAF3 interacting protein 2)
- XCL1 (X-C motif chemokine ligand 1)
